Organism: Homo sapiens
Source: Probes & Drugs

Targets (5):
- ALDH1A1 (aldehyde dehydrogenase 1 family member A1): biochemical pActivity 5.95
- HTT (huntingtin): biochemical pActivity 5.3
- PTPN11 (protein tyrosine phosphatase non-receptor type 11): biochemical pActivity 5.2
- RAB9A (RAB9A, member RAS oncogene family): biochemical pActivity 5.5
- RORC (RAR related orphan receptor C): biochemical pActivity 6.18

Compound: PD233234
